PMC5895607-41388 2017 42 MOESM2 ESM.xlsx-SRC-1 Interacting proteins-Unnamed 1 SRC
Homo sapiens, Enrichr library Rummagene kinases

Study: PMC5895607
Set type: gene sets mined from supplementary tables of open-access papers
Resource: https://rummagene.com/

Genes (156):
PABPC3, DPYSL2, KARS1, BAG3, RBM14-RBM4, RPS11, RAP1GAP, MCM7, EIF4B, RBM4, C4B, RPL17, EFTUD2, MTHFD1, EEF1A2, NONO, TKT, PHGDH, CAPZA1, PDAP1, WDR1, GLYR1, ZC3H6, STAT1, NME1-NME2,
SEPTIN7, BCL9, COPA, BCLAF1, EIF5A, C4B_2, RPS26P11, DBN1, EPRS1, MDH2, CCT6A, SNRNP200, NME2, CBX5, EIF5B, GLUD2, HNRNPDL, PGK1, UPF1, DDX23, RPL9, DYNC1H1, DDX21, GLUD1, EIF5AL1,
SF3B3, RTCB, U2AF1, GAPVD1, OTUB1, CDC42BPB, H1-10, DARS1, RPL13A, SRSF11, CLIC1, JUP, TUBB4B, TNIP1, PA2G4, PRKDC, CRABP2, RPLP0P6, LASP1, LRPPRC, C4A, TRIM33, SERBP1, DDX6, GTF2I,
CSDE1, HDAC2, PRDX4, FLNB, AARS1, RPLP0, COPB1, PARP1, RPL19, PABPC1, EPPK1, MYL6, TXLNA, CORO1B, VASP, RBM14, HNRNPA0, CSRP1, CTTN, SF3B2, NOP58, MYH9, HNRNPC, SRSF7, H2AC20,
RPS26, FKBP4, ACP1, NME2P1, H2AZ1, TOP2B, PSPC1, GSPT1, ANXA2P2, CAND1, FAU, G3BP1, ANXA2, HSD17B10, RSL1D1, GOLGA5, EIF4G1, CCT5, TPM1, PDS5B, NOP56, CPSF7, RPS3A, NUMA1, HSPA9,
NQO1, RALY, DDX1, HNRNPCL1, PRPF8, DNPEP, SERPINH1, HSPD1, THRAP3, NUDT21, DDX39A, HNRNPCL2, CIRBP, HNRNPUL1, GFPT1, CKAP4, HNRNPCL4, ENO1, FUBP3, PRMT1, NCOA1, DHX15, EIF4A3, ACTN4, MCM2,
PRPF19, PGD, RPL21, FKBP3, DDX3X, VCP
